# G protein-coupled neurotransmitter receptor activity involved in regulation of presynaptic membrane potential

Organism: Homo sapiens
Source: SynGO

Annotated genes (2):
- GABRB1 (gamma-aminobutyric acid type A receptor subunit beta1): PMID 11498050 (intacttissue, generic, knockout, antagonist)
- GABBR1 (gamma-aminobutyric acid type B receptor subunit 1): PMID 10075644 (nonneuron, patchclamp, overexpression)

GO term: GO:0150047
